GO term: inner ear development
Species: Xenopus laevis
Database: Gene Ontology annotations
Description: The process whose specific outcome is the progression of the inner ear over time, from its formation to the mature structure.
Identifier: GO:0048839
Parent terms: is a animal gross anatomical part developmental process; part of ear development
Child terms with annotated genes: inner ear morphogenesis (8); otolith development (3); inner ear receptor cell differentiation (2); otic vesicle development (6)
Aspect: biological process
Evidence codes: ISS sequence or structural similarity

Genes annotated directly (2):
- pi4kb.L (phosphatidylinositol 4-kinase, catalytic, beta L homeolog): acts upstream of or within, ISS
- kcnq1.L (potassium channel, voltage gated KQT-like subfamily Q, member 1 L homeolog): acts upstream of or within, ISS

Further genes annotated to more specific terms (12):
jag1.S, irx1.L, jag1.L, six1.L, slc44a4.L, mcrs1.L, sox9.S, fgf9.S, lrig3.S, atg4b.L, sobp.L, sox9.L
